# primitive streak formation

Organism: Homo sapiens
Source: Gene Ontology annotations
Aspect: biological process
Evidence codes: IEA electronic annotation; ISS sequence or structural similarity; NAS non-traceable author statement

The developmental process pertaining to the initial formation of the primitive streak from unspecified parts. The primitive streak is a ridge of cells running along the midline of the embryo where the mesoderm ingresses. It defines the anterior-posterior axis.

Genes annotated directly (6):
- FOXA2 (forkhead box A2): involved in, ISS
- LHX1 (LIM homeobox 1): involved in, ISS; IEA
- OTX2 (orthodenticle homeobox 2): involved in, ISS
- PRICKLE1 (prickle planar cell polarity protein 1): involved in, IEA
- TBXT (T-box transcription factor T): involved in, NAS PMID:18593560
- ZIC3 (Zic family zinc finger 3): involved in, IEA

Identifier: GO:0090009
Parent terms: is a anatomical structure formation involved in morphogenesis; part of gastrulation with mouth forming second; part of anterior/posterior axis specification
